# UGCGGAA

Organism: Gallus gallus
Source: miEAA, miRBase Seed family mature

microRNAs (1):
gga-miR-7458-5p
